acrodysostosis
Homo sapiens, Rat Genome Database disease ontology annotations

A dysostosis that results in shortening of interphalangeal joints located in hand or located in foot along with mental deficiency.

Identifier: DOID:14669
Synonyms: acrodysplasia; Arkless-Graham syndrome; Maroteaux-Malamut syndrome; nasal hypoplasia-peripheral dysostosis-mental retardation syndrome; peripheral dysostosis; peripheral dysostosis-nasal hypoplasia-mental retardation (PNM) syndrome
Parent terms: is a intellectual disability; is a dysostosis; is a osteochondrodysplasia
Child terms with annotated genes: Acrodysostosis 1, with or without Hormone Resistance (1); Acrodysostosis 2, with or without Hormone Resistance (1)
Evidence codes: EXP inferred from experiment; ISS sequence or structural similarity

Genes annotated directly (2):
- PDE4D (phosphodiesterase 4D): EXP from CTD
- PRKAR1A (protein kinase cAMP-dependent type I regulatory subunit alpha): EXP from CTD PMID:27825928; ISS from MouseDO
